# integrin binding involved in cell-matrix adhesion

Organism: Homo sapiens
Source: Gene Ontology annotations
Aspect: molecular function
Evidence codes: IBA biological aspect of ancestor; IDA direct assay; IEA electronic annotation; IMP mutant phenotype; ISS sequence or structural similarity

Any integrin binding that occurs as part of the process of cell-matrix adhesion.

Genes annotated directly (5):
- SVEP1 (sushi, von Willebrand factor type A, EGF and pentraxin domain containing 1): enables, ISS; IEA
- EMILIN1 (elastin microfibril interfacer 1): enables, IMP PMID:18463100
- ITGA9 (integrin subunit alpha 9): enables, ISS; IEA
- ITGB1 (integrin subunit beta 1): enables, ISS; IEA
- MADCAM1 (mucosal vascular addressin cell adhesion molecule 1): enables, IDA (has input integrin alpha4-beta7 complex; has input integrin alpha4-beta7 complex) PMID:23986478; IEA; IBA

Complexes and other annotated entities (4):
- Multimerin-1 complex: enables, IDA PMID:16363244
- EMILIN1 (elastin microfibril interfacer 1): enables, IMP PMID:18463100
- Platelet glycoprotein Ia* complex: enables, IDA PMID:16363244
- 155 kDa platelet multimerin complex: enables, IDA PMID:16363244

Identifier: GO:0098640
Parent terms: is a integrin binding; is a cell-matrix adhesion mediator activity
